MAP2K7 (mitogen-activated protein kinase kinase 7)
Homo sapiens, KEA3, PhosD.All library

Content: substrates predicted by PhosD

Predicted substrates (251):
ABCA1, ABCC5, ABCC6, AIRE, ALK, ANK3, APBB1, APPL1, APPL2, ATR, AURKA, AURKB, BAZ1B, BCAR1, BCL10, BCL3, BIRC2, BMI1, BMPR2, BMX, BRCA1, BSPRY, CASP10, CASP8, CASP8AP2,
CBL, CDC6, CDK2, CDK5, CDK7, CDK9, CDKN2A, CDKN2C, CFLAR, CHD3, CHD4, CHD7, CHEK1, CLIP3, CRK, CRKL, CSNK1A1, CSNK1G2, CSNK2A1, DAB2, DAPK1, DEDD, DMAP1, DNM2, DNMT1,
DNMT3B, DZIP3, ECT2, EDAR, EEF2K, EFTUD2, EGFR, EHMT2, ELAVL1, ENAH, EP400, EPB41, ERBB2, EXOSC4, EXOSC6, EXOSC7, EXOSC8, EZH2, EZR, FADD, FAS, FGR, FUS, GIT2, GRB2,
HDAC6, HGS, HIPK3, HLCS, HNRNPU, HSP90AA1, HSP90AB1, IKBKB, IKBKE, ING3, IRAK1, IRS1, KDM1A, LASP1, LATS1, LMO4, LNX2, LPXN, LRRK2, LYN, MAP2K4, MAP2K7, MAP3K1, MAP3K10, MAP3K11,
MAP3K12, MAP3K13, MAP3K14, MAP3K2, MAP3K20, MAP3K3, MAP3K4, MAP3K5, MAP3K7, MAP4K1, MAPK1, MAPK10, MAPK14, MAPK3, MAPK8, MAPK8IP1, MAPK8IP2, MAPK9, MAPKAPK5, MATR3, MCM7, MKNK2, MKRN1, MLH1, MNAT1,
MSN, MTA1, MTA2, MTOR, MYBL2, MYD88, NCOR1, NEBL, NEDD8, NEDD9, NEK6, NFKB1, NFKB2, NFKBIB, NFKBIE, NOL3, NOTCH1, NSD2, NTPCR, NTRK1, NTRK2, ORC1, PAK2, PALS2, PAX2,
PDPK1, PEA15, PIAS2, PIDD1, PIK3R1, PKMYT1, PLK1, PMS2, POLR2L, PRKCZ, PRKD1, PRKDC, PRKN, PTPN13, PXN, RAD18, RAD23A, RAD23B, RAF1, RBCK1, RBM15, RBM8A, RCHY1, RDX, RET,
RFC4, RFC5, RIOK3, RIPK1, RIPK3, RNF11, RNF111, RNF168, RNF185, RNF2, RNF20, RNF8, ROR1, RPH3AL, RPS2, RPS6KB1, RUVBL1, RUVBL2, SAFB, SAFB2, SF3B4, SFPQ, SH3GLB1, SH3KBP1, SHC1,
SIX3, SMG1, SNCAIP, SORBS3, SPTAN1, SRPK1, SRPK3, STAP1, STUB1, SUMO1, SUMO2, SUMO3, SYK, TARDBP, TBK1, TERF1, TES, TGFBR1, TNFRSF10A, TNFRSF10B, TNFRSF1A, TNIK, TOPORS, TRADD, TRAF2,
TRAF6, TRIB3, TRIM21, TRIM27, TRIM28, TRIM29, TRIM37, TRIM39, TRIM5, TRIM8, TRIP6, UBASH3A, UBASH3B, UBD, VASP, VAV1, VAV3, VCP, VRK2, WAS, WNK1, XIAP, XRCC6, ZEB2, ZFTRAF1,
ZHX1
